# GATA3 (GATA binding protein 3) (part 3 of 8)

Organism: Homo sapiens
Source: UniBind robust binding sites
Method: ChIP-seq peaks with a well-placed motif match, within 1000 bases of a transcription start site; from most of the collection's experiments

Genes with a site, most supported first, continued:
LINC02453, ENSG00000280088, RNY1P16, NUP37, AC026108.1, AC025265.2, TDG, ENSG00000288744, AC089985.1, AC078874.1, ENSG00000257119, ASCL4, ENSG00000289311, AC078880.2, AC125603.3, ENSG00000290033, TAOK3, CIT, RPLP0, SIRT4, AC069234.5, DIABLO, LOC128125816, CLIP1, DENR,
CCDC62, AC068790.7, SFSWAP, RNA5SP378, LINC01072, N4BP2L2, FREM2, MIR3168, ENSG00000233821, CCDC122, LACC1, ENSG00000226519, LINC01198, AL157369.1, ENSG00000277752, ENSG00000273541, LINC00348, ENSG00000225579, SPRY2, ENSG00000229792, ING1, ENSG00000290808, F7, TMEM253, CHD8,
TRAV13-2, TRD-AS1, PSMB5, NGDN, AP4S1, NUBPL, ENSG00000257155, AL352984.1, PPP2R3C, PRORP, ENSG00000258790, LOC112268136, AL365295.2, CNIH1, KTN1, LINC00216, GPR135, ENSG00000261242, FUT8, PIGH, ENSG00000258957, ERH, COX16, MED6, SIPA1L1,
ENTPD5, FCF1, AREL1, ACYP1, ENSG00000258675, FLRT2, TTC7B-AS2, IFI27, BDKRB1, LINC02325, AL162151.1, ENSG00000235785, EVL, SNORD114-31, SNORD114-30, ENSG00000259023, RAP2CP1, LOC124903398, PACS2, MIR4715, ARHGAP11B-DT, ARHGAP11B, RNU6-466P, MTMR10, MIR211,
LOC124900367, ENSG00000261635, RPS15P8, ENSG00000259434, BMF, NDUFAF1, PLA2G4E, MFAP1, AC025271.4, BNIP2, ENSG00000259238, CSNK1G1, AC011939.3, ENSG00000242634, ENSG00000259191, RPLP1, TLE3, THAP10, LRRC49, CYP1A2, ULK3, FAM219B, FBXO22, TBC1D2B, SH2D7,
IDH3A, CRABP1, SNHG21, AC105339.6, RAMAC, PDE8A, WDR93, PEX11A, ENSG00000259273, CHD2, ENSG00000258627, ENSG00000259275, LOC105371006, FAM169BP, TTC23, OR4F13P, TPSG1, ENSG00000278987, SRRM2-AS1, FLYWCH1, AC004233.3, NUBP1, ENSG00000289073, AC007216.3, RPL15P20,
ENSG00000280265, ACSM1, LYRM1, DCUN1D3, ERI2, TNRC6A, AC133552.5, LOC100128079, AC145285.3, RABEP2, DCTPP1, ZNF747, ZNF747-DT, ENSG00000261459, ENSG00000261680, ENSG00000288983, SRCAP, MIR4519, BCL7C, AC135048.2, CTF1, AC026471.4, ARMC5, LINC02168, LOC107984901,
MPHOSPH10P1, ENSG00000261804, MT1A, CFAP263, BEAN1-AS1, TK2, AC020978.6, ENSG00000279621, ENSG00000279693, TERF2, WWP2, RNU6-23P, DHX38, TXNL4B, AC009163.4, PKD1L2, IRF8, ENSG00000289423, ATP2A3, ZZEF1, CYB5D2, DVL2, GABARAP, ENSG00000279641, CLDN7,
ENSG00000262302, EIF4A1, ENSG00000264772, WRAP53, ENSG00000288750, NDEL1, AC027045.2, AC005291.1, PEMT, AC020558.1, EPN2, SLC47A1, ALDH3A2, AC015726.1, LINC01563, TNFAIP1, IFT20, UNC119, SNORD4B, AC022903.1, AC004223.2, RAD51D, AP2B1, ENSG00000265428, IKZF3,
RN7SL258P, DCAKD, RNA5SP443, SNX11, AC091180.4, AC027801.3, COX11, STXBP4, AC007638.1, COIL, ENSG00000280233, APPBP2, ENSG00000259349, ENSG00000267280, TBX2, AC005746.2, METTL2A, ENSG00000272164, STRADA, PSMC5, FTSJ3, ENSG00000271779, ENSG00000264057, CDC42EP4, JPT1,
TMEM94, RECQL5, SAP30BP, SNHG20, SCARNA16, MIR6516, TBC1D16, CHMP6, AC127496.5, ZNF750, MYL12A, AP005329.3, DLGAP1-AS6, ENSG00000266708, MC5R, LINC01444, AP005242.3, GREB1L, ZNF521, TTR, DTNA, SETBP1, RAB27B, WDR7, TXNL1,
AC010776.3, AC009704.3, AC018529.1, ARHGAP45, RPS15, AC092068.1, MIR7850, ZNF57, TLE2, CACTIN, ZBTB7A, RPL36, SLC25A23, TNFSF9, MBD3L3, CERS4, HNRNPM, ENSG00000279827, ENSG00000267332, OR7E25P, PDE4A, SLC44A2, DNM2, MIR638, ZNF441,
ZNF439, ZNF433-AS1, ENSG00000269242, MIR6515, TRMT1, RFX1, AC022098.4, EEF1DP1, CYP4F12, LOC105372295, USE1, HMGB3P29, AC010319.3, SNORA68, MAST3, KXD1, ZNF253, ENSG00000268455, HPN, ZNF850-DT, ZNF570, ZNF569, ZNF793, ZNF793-AS1, ZNF573,
ENSG00000267422, YIF1B, ACP7, SUPT5H, CEACAMP7, ENSG00000236123, ZNF230, ZNF230-DT, ZNF112, PPP1R13L, DACT3, DACT3-AS1, PRKD2, ENSG00000269014, BCAT2, BAX, SCAF1, C19orf48P, SNORD88A, SNORD88B, ENSG00000268015, ZNF665, ZNF761, MYADM, ENSG00000228323,
DNAAF3, LOC124904795, PTPRH, U2AF2, ZNF587, ZNF417, ENSG00000269476, ZNF497, ENSG00000252211, ENSG00000268230, ENSG00000269054, ACP1, MYT1L, AC093904.4, TAF1B, TTC32, ENSG00000271991, AC012065.1, HADHA, HADHB, ZNF512, ENSG00000259080, CDC42EP3, RMDN2, ENSG00000213594,
MCFD2, NRXN1, PNPT1, SANBR, COMMD1, ENSG00000223935, AC012370.1, DNAAF10, ANTXR1, MIR3126, DUSP11, ENSG00000287250, LOC102724497, TMSB10, POLR1A, PTCD3, KDM3A, ARID5A, UNC50, COA5, LINC02611, CREG2, LOC105373514, IL1R1, MIR4772,
ROSSALIND, FHL2, LIMS1, AC009303.3, ENSG00000226856, MAP3K2, LYPD1, ENSG00000228098, AC068492.1, SPOPL, ENSG00000228043, ENSG00000231758, QTMAN, ENSG00000279166, KIF5C, MMADHC-DT, ENSG00000283228, ARL6IP6, PRPF40A, PSMD14, XIRP2, METTL5, ERICH2, ENSG00000234350, AC104088.3,
ENSG00000232788, RAPGEF4, ENSG00000213148, AC079305.1, PDE11A, MIR4437, ENSG00000289389, ITPRID2, FRZB, TFPI, BZW1, BZW1-AS1, NDUFB3, HYCC2, ENSG00000233143, RNA5SP120, TTLL4, STK11IP, RNU6-964P, EFHD1, DGKD, AC013726.1, AC112721.2, AL034548.1, STK35,
ZNF343, AP5S1, CRLS1, LOC105372524, SNAP25-AS1, RN7SKP111, PET117, AL117332.1, ENSG00000279164, ABHD12, NANP, ZNF337-AS1, AHCY, ENSG00000235214, CEP250, SCAND1, CTNNBL1, TGM2, LOC100419859, RN7SL443P, WFDC13, SLC35H1, LOC124904917, NCOA3, AL161937.1,
LINC01275, PARD6B, PFDN4, CDH4-AS2, ANKRD20A11P, ASMER1, AJ009632.1, RN7SL163P, AP000477.1, ENSG00000178457, CCT8, MAP3K7CL, KRTAP21-3, EPCIP-AS1, TMEM50B, ENSG00000231300, VPS26C, AP001412.1, ENSG00000232608, ENSG00000238141, C2CD2, LINC01679, ITGB2, ENSG00000253460, RPL31P62,
TBX1, AC007731.3, P2RX6, ENSG00000284130, GGT5, SRRD, TFIP11, TFIP11-DT, HSCB, ASCC2, GAL3ST1, PES1, LIMK2, LARGE1, MYH9, EIF3D, MCHR1, TEF, PHF5A, NDUFA6, NDUFA6-DT, TCF20, ENSG00000182057, TTLL1, MIR1249,
SMC1B, RIBC2, LINC02925, RPL23AP82, IL5RA, AC034195.1, SETD5, RPL13AP27, PPARG, RAF1, ENSG00000290072, MRPS25, TBC1D5, LOC105376975, SATB1, SAP18P3, ENSG00000213871, RBMS3, RBMS3-AS3, ENSG00000199927, LOC124906377, CMTM6, DLEC1, LOC105377035, ENSG00000289279,
TRAK1, XCR1, LINC02009, ENSG00000280173, SMARCC1, TREX1, ARIH2, ARIH2OS, GNAI2, SEMA3B, GLT8D1, SPCS1, CACNA2D3, TASOR, AC097358.2, PRICKLE2-AS1, AC114401.1, FRMD4B, RNU2-28P, GBE1, ENSG00000250562, MIR548AB, RETNLB, SLC35A5, GTPBP8,
AC074044.1, ATOSBP1, AC092468.1, ARHGAP31, ADPRH, ENSG00000272967, ENSG00000288667, PARP14, CCDC14, RNU6-230P, SLC12A8, OSBPL11, LOC105374088, RNU2-37P, RUVBL1-AS1, RUVBL1, RAB7A, RPL32P3, RNU6-726P, RNU6-678P, AC096992.2, ZBTB38, TPT1P3, ATP1B3, TM4SF18,
TM4SF1, TM4SF1-AS1, ENSG00000239408, WDR70P1, ENSG00000282502, COMMD2, ENSG00000239351, GPR171, P2RY13, ENSG00000227709, SSR3, LINC00880, CCNL1, RFKP6, LINC01192, ZBBX, GPR160, ECT2, NLGN1, AC104640.1, ENSG00000213157, KLHL6, DVL3, TMEM41A, TMEM41A-DT,
TRA2B, RFC4, ENSG00000224563, CCDC50, TMEM44, AC092933.2, PIGX, PPP2R2C, TBC1D14, RNA5SP152, WDR1, C9orf78P2, PFDN1P2, SMIM20, ENSG00000248227, UBE2K, TMEM33, ENSG00000249771, COMMD8, LOC107986277, CWH43, ENSG00000283156, ENSG00000290817, CENPC, FAM47E-STBD1,
FRAS1, ANTXR2, PLAC8, AC131944.1, PPM1K, SMARCAD1, SMARCAD1-DT, ENSG00000250655, DNAJB14, AC018797.3, ENSG00000248740, AIMP1, SGMS2, LEF1, LEF1-AS1, RNU6-431P, CASP6, ENPEP, PITX2, ENSG00000288691, RPL23AP94, ZGRF1, LARP7, MIR302C, MIR302D,
MIR302A, MIR302CHG, MIR302B, ANK2, SEC24D, IL2, NUDT6, ANKRD50, LINC02615, NOCT, ELF2, RNF150, ENSG00000249806, AC092435.1, DCLK2, SH3D19, RN7SL446P, ENSG00000288637, CTSO, GLRB, ENSG00000279703, RXFP1, AC079768.4, ENSG00000289508, ENSG00000249955,
SAP30-DT, AC012055.1, MIR4276, GPM6A, AGA-DT, MIR3945HG, LOC105377603, ZFP42, ENSG00000200243, AC012640.1, RETREG1, RNA5SP180, ENSG00000248693, ENSG00000290548, ENSG00000271874, NADK2, SLC1A3, RICTOR, ENSG00000289196, LOC124900196, ENSG00000289540, OXCT1, ENSG00000177738, ANXA2R-AS1, CCL28,
PELO, ITGA1, ARL15, ENSG00000288957, MTREX, SLC38A9, PLK2, PPWD1, ENC1, AC008897.2, ENSG00000249829, CETN3, CETN3-AS1, ARB2A, ARB2A-DT, LIX1, RGMB-AS1, CHD1, LOC100289230, ST8SIA4, ENSG00000289912, RN7SKP89, PGGT1B, AC008494.3, CEP120,
LOC105379158, GRAMD2B, PHAX, ENSG00000248799, IL4, KIF3A, HSPA4, AC113410.4, CDKL3, UBE2B, ENSG00000273345, SEC24A, SMAD5-AS1, AC109439.2, FAM13B, ENSG00000246323, BRD8, KIF20A, ENSG00000289267, DNAJC18, HARS2, HARS1, ZMAT2, PCDHGA9, ARAP3,
ENSG00000280047, GRXCR2, PCYOX1L, ENSG00000253618, SPARC, THG1L, RNF145, UBLCP1, ENSG00000288764, ENSG00000249738, PWWP2A, CCNJL, ENSG00000253512, PANK3, LCP2, ENSG00000253959, ENSG00000279821, ENSG00000253520, ENSG00000253480, LOC124906551, ENSG00000285694, PAK1IP1, C6orf52, TMEM170B, DEK,
AL160400.1, H4C2, H2AC4, H2AC7, H2BC7, ENSG00000282988, LOC100131289, H2BC13, H2AC13, H3C10, H4C12, LINC01623, ENSG00000229068, ENSG00000288805, MRPS18B, HCG20, HSPA1A, HSPA1L, HLA-DPA1, MAPK14, ENSG00000237947, ENSG00000225690, CIMIP3, GUCA1ANB-GUCA1A, BICRAL,
ENPP4, AL035701.1, RCAN2, BAG2, ENSG00000289911, SCAT8, LOC124901351, SYNCRIP, PKMP3, C6orf163, AKIRIN2, SRSF12, ENSG00000219387, MMS22L, MIR2113HG, CALHM5, ASF1A, RNF217, RNF217-AS1, LAMA2, AKAP7, ENSG00000280155, AL355881.1, ENSG00000220378, ALDH8A1,
ENSG00000230533, ENSG00000286452, AIG1, PEX3, ADAT2, ENSG00000236591, FBXO5, SERAC1, GTF2H5, WDR27, ENSG00000285733, AL354892.1, DNAAF5, GPR146, UMAD1, ENSG00000283549, SCIN, LOC107986768, AGR2, ENSG00000236318, MACC1, GIRGL, LOC101927769, ENSG00000229949, MIR1183,
LOC100506236, ITPRID1, FKBP9, DPY19L1, SEPTIN7, AMPH, ENSG00000237251, COA1, ENSG00000228903, AC073325.1, AC023669.1, IKZF1, LINC01446, CHCHD2, ZNF107, ZNF138, CCL26, ENSG00000289059, AC004921.2, RNU6-337P, ENSG00000233073, CROT, TP53TG1, ENSG00000273623, ENSG00000276185,
AKAP9, RNU6-532P, CCZ1P1, ENSG00000284707, AGFG2, SRRT, RNA5SP239, ST7-OT4, ENSG00000275054, RNA5SP240, FAM3C, TNPO3, TPI1P2, AC058791.1, SLC35B4, ENSG00000271414, CREB3L2-AS1, RNU1-58P, NDUFB2, BRAF, AC004918.4, PDIA4, LOC155060, ACTR3C, LRRC61,
ENSG00000188707, ZNF775, ZNF775-AS1, ENSG00000284048, ATG9B, PRKAG2, PRKAG2-AS2, LINC01003, FAM86B3P, SH2D4A, DMTN, EGR3, ZNF395, ENSG00000254034, LOC105379350, ENSG00000280147, SARAF, TTI2, SNORD13, ASH2L, ENSG00000253330, MCM4, ENSG00000253455, ENSG00000253702, ENSG00000286878,
NSMAF, LOC105375878, LOC105375888, ENSG00000213003, LACTB2, XKR9, ENSG00000285579, TERF1, UBE2W, ENSG00000258677, ENSG00000286113, PI15, LOC102724858, IMPA1, ATP6V0D2, PARAIL, ENSG00000261437, DPY19L4, CPQ, RPL19P14, ENSG00000253912, NCALD, AP002907.1, ENSG00000253477, ENSG00000285982,
SYBU, CSMD3, AC055788.1, RAD21, MAL2, AC090753.1, ENSG00000229140, AC131568.1, SLURP2, ZNF623, ZNF252P-AS1, ZNF252P, ZNG1A, UHRF2, AL161443.1, LURAP1L, AL162386.2, SNAPC3, CNTLN, PLIN2, EQTN, SMU1, CCL27, DNAJB5, DNAJB5-DT,
ATOSB, NPR2, ZBTB5, TOMM5, ENSG00000256966, SDR42E1P2, ABHD17B, ANXA1, NMRK1, VPS13A, AL162726.1, UBQLN1-AS1, UBQLN1, HNRNPK, AGTPBP1, NAA35, LOC105376127, AL772337.2, AL158071.5, PAICSP2, ENSG00000290644, FGD3, SUSD3, RNU2-46P, RNU6-492P,
RPL31P43, TMEM245, GNG10, ENSG00000230185, ZFP37, PRPF4, CDC26, AKNA, ATP6V1G1, PSMB7, NR6A1, CIZ1, URM1, UBE2V1P4, ENSG00000289000, SNORA17B, SNHG7, FBXW5, C8G, MT-ND1, MT-TL1, MT-TV, MT-RNR2, PRKX-AS1, TLR7,
LINC02154, ENSG00000236187, ENSG00000238123, WDR13, GNL3L, APEX2, SPIN4, ENSG00000228328, SNX12, MIR545, UPRT, MAGT1, GLA, MORC4, RTL9, ENSG00000220541, LINC01285, RHOXF1-AS1, CHCHD2P1, ENSG00000228089, MBNL3, HCFC1, TMEM187, MPP1, MTCO3P12,
MTATP8P1, MTATP6P1, GNB1, MIR4251, RPL22, PLEKHG5, AL034417.4, ENO1, ENO1-AS1, PGAM1P11, PGD, RNU5E-1, AL021155.5, AL031293.1, ENSG00000270620, LOC107985101, LOC105376805, AL137127.1, ENSG00000158747, MICOS10, MICOS10-DT, ENSG00000270136, CDC42, ZBTB40, LOC124904769,
WDTC1, MAP3K6, WASF2, IFI6, CHMP1AP1, FAM76A, AL020997.5, SCARNA1, RPA2, RCC1, SNHG3, ENSG00000229388, MATN1-AS1, RNU6-40P, ENSG00000284543, ENSG00000229167, HDAC1, BSDC1, AK2, ENSG00000278997, PHC2, SMIM12, COL8A2, MRPS15, MEAF6,
UTP11, ENSG00000284623, RNA5SP44, PPIEL, RLF, ZMPSTE24, ENSG00000259943, ZFP69B, ZFP69B-DT, ENSG00000233118, HIVEP3, ERMAP, RNU6-880P, CDC20, CDC20-DT, MIR6079, ERI3, KIF2C, AKR1A1, CYP4A44P, ELAVL4, LINC01562, BTF3L4, ZFYVE9, LINC01767,
LINC02777, LINC01748, ENSG00000228056, ENSG00000224570, IL12RB2, CTH, ENSG00000213579, LOC100421400, RNA5SP20, FUBP1, DNAJB4, AC103591.3, AC098657.2, ST13P20, SH3GLB1, GBP5, RPAP2, GLMN, H3P3, MTF2, MIR137HG, PLPPR5, ENSG00000230287, DPH5, DPH5-DT,
LOC101928334, SLC25A24, ENSG00000280186, EEIG2, AMPD2, STRIP1, LOC105378895, LAMTOR5, KCNA10, MIR4256, DCLRE1B, AP4B1, TRIM33, NRAS, WARS2, WARS2-AS1, PHGDH, ZNF697, RNVU1-31, POLR3C, RNF115, PEX11B, GNRHR2, LIX1L-AS1, RBM8A,
ENSG00000280778, ENSG00000289565, LIX1L, ENSG00000287978, BCL9, RNVU1-2, MIR6077, ENSA, LOC112268239, GABPB2, AL391069.1, PSMB4, S100A11, SLC39A1, AL358472.4, ATP8B2, UBQLN4, METTL25B, ISG20L2, LOC105371458, DCAF8, UFC1, CFAP126, ENSG00000288670, RNA5SP61,
LOC127814295, MGST3, MIR3658, LINC00626, ENSG00000229612, AL135926.2, LOC101928596, ENSG00000285622, SELE, DNM3, ENSG00000227177, ENSG00000230849, AL139142.1, RABGAP1L-DT, RABGAP1L-AS1, BRINP2, ENSG00000213058, TOR1AIP1, AL353708.3, IER5, ENSG00000289589, ENSG00000270443, DHX9, ENSG00000287808, LAMC2,
LOC100420254, ENSG00000228238, AL136372.2, RGS1, RN7SKP126, ENSG00000287989, PTPRC-AS1, LOC124900414, KIF14, TNNT2, IPO9, IPO9-AS1, AL592146.1, RNA5SP75, RPL13AP11, RBBP5, ELK4, AVPR1B, AVPR1B-DT, IKBKE, PLXNA2, LINC01717, LOC124904503, RCOR3, TRAF5,
LINC00467, ENSG00000287033, AC105275.2, LINC02608, RPL31P13, CENPF, LINC00210, LYPLAL1, LYPLAL1-DT, MARK1, DUSP10, MIA3, BROX, ENSG00000188460, LOC102723834, H3-3A, ENSG00000272562, NUCKS1P1, MRPL55, AL353593.3, H2AC25, H2BC26, AL160004.1, TAF5L, LINC01682,
C1orf198, ENSG00000287450, AL353052.1, AL360006.1, RPL23AP23, ENSG00000235371, LGALS8, HEATR1, ENSG00000270859, SDCCAG8, ENSG00000224727, GCSAML, OR14K1, ENSG00000229672, KLF6, ENSG00000288755, LINC00705, ENSG00000289363, CELF2, UPF2, AL731559.1, MIR548Q, ENSG00000234091, FRMD4A, ENSG00000230112,
AL158211.3, ENSG00000279029, ANKRD26, ENSG00000237746, ENSG00000254635, BAMBI, ZNF438, AL353600.2, ENSG00000283000, MIR3611, ENSG00000225355, TLK2P2, ZNF33A, CCNYL2, ZNF239, ENSG00000224162, LINC02658, OR13A1, ENSG00000289092, ENSG00000289636, LOC105378289, ENSG00000231187, LINC01553, RNU2-72P, ADO,
MIR7151, SIRT1, RUFY2, DNA2, SUPV3L1, PALD1, ANXA7, MSS51, ZSWIM8, ADK, ENSG00000225652, ENSG00000224760, ENSG00000227515, ENSG00000281974, ENSG00000289952, ENSG00000224851, FRA10AC1, RAB11AP1, NOC3L, HELLS, TCTN3, TM9SF3, ARHGAP19, ARHGAP19-SLIT1, PI4K2A,
PAX2, BORCS7, ENSG00000270316, AL358790.1, LINC01435, AL139120.1, FHIP2A, SFXN4, RGS10, AC025947.1, MIR3941, IKZF5, ACADSB, FAM53B-AS1, AL157888.1, BET1L, RIC8A, RNU6-1143P, TRIM34, TRIM22, OR56B3P, ENSG00000291143, OR10A3, ASCL3, SBF2-AS1,
H3P33, MICAL2, AC013762.1, AC021269.3, COPB1, ENSG00000254789, TSG101, ENSG00000289499, SPTY2D1, HTATIP2, RNA5SP339, ENSG00000242353, ABTB2, CAT, AL135934.1, AC090692.2, WEE2P1, ENSG00000280321, RAG2, API5, CD82, AC018716.2, ENSG00000289990, ATG13, HARBI1,
MADD, AC090559.2, KBTBD4, NDUFS3, MIR3161, OR5M2P, RNU6-899P, OR5B19P, WARS1P1, OSBP, PATL1, MRPL16, ENSG00000255331, CPSF7, SDHAF2, ENSG00000256591, DAGLA, NXF1, ENSG00000271100, SLC22A11, SNX15, ENSG00000277599, FAUP4, LTBP3, ZNRD2,
ENSG00000260233, OVOL1-AS1, YIF1A, BRMS1, ZDHHC24, ACTN3, RBM4, PTPRCAP, ENSG00000227834, ENSG00000255606, ENSG00000279459, SHANK2, XNDC1N, XNDC1N-ZNF705EP-ALG1L9P, ANAPC15, ARAP1, STARD10, ATG16L2, ENSG00000285693, ENSG00000256148, PAAF1, PPME1, RPL31P46, NEU3, SNORD15A,
EMSY, EMSY-DT, CLNS1A, KCTD21-AS1, AP003086.1, AP002768.1, CCDC90B, ENSG00000255234, TMEM126B, HIKESHI, TMEM135, LOC101929174, ENSG00000249489, FAM76B, ENSG00000255039, MMP20-AS1, LOC100421658, MTND1P36, MTND2P26, CASP4LP, RNU6-277P, AP003307.1, ACAT1, AP002433.1, ATM,
ENSG00000287245, RDX, PTS, LINC02762, ENSG00000227487, LOC101928940, AP003174.1, ENSG00000235910, CD3E, CENATAC, ENSG00000255121, HINFP, RPS4XP12, MIRLET7A2, SNORD14C, AP000866.6, PUS3, LOC105369558, FLI1, SENCR, ZNF123P, ENSG00000289223, CRACR2A, ENSG00000283138, KCNA6-AS1,
EMG1, ENSG00000290146, C3AR1, CD69, BORCS5, LOH12CR2, ATF7IP, LMO3, PYROXD1, ENSG00000256615, KCNJ8, FAM133GP, AC022509.3, ENSG00000271418, DDX11, DDX11-AS1, ENSG00000242314, BICD1, BICD1-AS1, AC009248.3, ANO6, ZNF641, AC090115.1, ENSG00000257763, LMBR1L,
KCNH3, MCRS1, DIP2B, TFCP2, SMAGP, ATG101, KRT80, IGFBP6, ESPL1, MYG1, MYG1-AS1, HOTAIR, ENSG00000257966, AC025162.1, IKZF4, PAN2, RDH16, TAC3, NEMP1, SHMT2, AC137834.2, LRIG3, MIRLET7I, LINC01465, AC048341.2,
CAND1, AC025423.1, AC020656.2, YEATS4, CNOT2, PRANCR, PTPRR, AC090109.1, AC133480.1, KRR1, MIR1252, AC027288.1, PPP1R12A, ACSS3, AC093025.1, LOC101059974, UBE2N, ENSG00000258271, ENSG00000186076, CRADD, MIR7844, SNRPF, SNRPF-DT, AMDHD1, CCDC38,
UTP20, GNPTAB, PARPBP, NFYB, TCP11L2, RIC8B, ENSG00000257545, AC007695.1, MTERF2, SELPLG, MIR4496, CORO1C, KCTD10, UBE3B, C12orf76, HVCN1, ENSG00000279925, OAS1, AC079384.2, AC083806.2, RFC5, BICDL1, UNC119B, KDM2B, RHOF,
HPD, ENSG00000256028, SNRNP35, GTF2H3, EIF2B1, TOMM6P1, AC063926.1, ENSG00000280311, ANKLE2, PSPC1, CRYL1, SAP18, LOC124900339, SKA3, MRPL57, ENSG00000227893, PCOTH, SPATA13, NUP58, AL590787.1, POMP, ENSG00000289569, ENSG00000232117, LINC00385, KATNAL1,
ENSG00000277319, FRY, SPART-AS1, SPART, RNY3P9, RNU6-74P, NRAD1, LOC105370185, SNORA31, AL359880.1, RCBTB1, ENSG00000279677, SUGT1-DT, AL159156.1, DIAPH3, LINC01074, KLF5, LINC00347, SSR1P2, TBC1D4, UCHL3, ENSG00000261553, LMO7, LOC124903185, SLAIN1,
MIR3665, RNU6-67P, ABCC4, ITGBL1, AL163534.1, AL136964.1, ENSG00000236053, AL442128.2, TTC5, AL356019.1, PNP, RNASE12, ENSG00000259060, METTL17, HNRNPC, TRAV30, TRAV31, TRAV35, TRDD3, TRAJ51, TRAJ50, TRAJ41, DAD1, DHRS4, DHRS4-AS1,
DCAF11, MIR7703, IRF9, GMPR2, KHNYN, LINC02293, HECTD1, HEATR5A, HEATR5A-DT, SPTSSA, AL133304.1, SSTR1, LOC105370460, ENSG00000257900, ARF6, SAV1, ENSG00000289866, FRMD6, ENSG00000258440, AL163953.1, GMFB, SOCS4, WDHD1, ENSG00000258592, ACTR10,
ENSG00000258964, ENSG00000186369, KCNH5, SPTB, ENSG00000288779, RPPH1-2P, MIR4706, ENSG00000276116, GARIN2, PLEKHH1, RN7SL369P, RDH12, ENSG00000274666, ZFP36L1, ACTN1-DT, RNU2-51P, ADAM21, SYNJ2BP, SYNJ2BP-COX16, PCNX1, DCAF4, ABCD4, ZC2HC1C, NEK9, ENSG00000242951,
ESRRB, ENSG00000271423, AL136040.2, AL357172.1, AL049775.3, RNU6-835P, PTPN21, ENSG00000283627, AL161662.1, CATSPERB, OTUB2, LOC124903372, ATG2B, ENSG00000259059, LINC02299, AL132796.1, BCL11B, AL160313.1, ENSG00000258560, ENSG00000258982, WARS1, SNORD113-1, SNORD114-10, SNORD114-11, SNORD114-23,
SNORD114-22, AL049836.2, ENSG00000259088, MOK, EIF5, LINC02691, TEDC1, ELK2AP, IGHV7-4-1, IGHV7-81, ENSG00000259300, AC102941.1, ENSG00000259380, GCHFR, VPS18, RTF1, ITPKA, MAPKBP1, SPTBN5, TMEM87A, GANC, ENSG00000258461, ZNF106, CCNDBP1, AC068724.1,
LOC124903478, DUOX1, SLC28A2-AS1, AC051619.11, SECISBP2L, ATP8B4, GABPB1, GABPB1-IT1, ENSG00000259378, AC020891.2, RPS13P8, RSL24D1, PRTG, MNS1, AC090517.2, TCF12, HNRNPA3P11, ALDH1A2, LIPC, SLTM, RNF111, ENSG00000259557, APH1B, AC100830.2, ENSG00000270690,
SNAPC5, ZWILCH, RPL4, MAP2K5, AC026583.1, SENP8, BBS4, HIGD2B, PPCDC, TSPAN3, HMG20A, PEAK1, LOC105370906, IREB2, RPL21P116, SH3GL3, ABHD2, AC013565.3, TICRR, AP3S2, LINC01585, BLM, CRTC3-AS1, RN7SL363P, UNC45A,
CRAT37, MCTP2, ENSG00000280304, AC012409.1, AC012409.4, AC019254.1, SRRM2, ENSG00000289281, AC108134.2, SEC14L5, ENSG00000260289, CARHSP1, AC012178.1, ENSG00000280153, ENSG00000260488, CPPED1, AC138932.5, AC130651.1, ENSG00000259925, SMG1P1, RRN3P3, ENSG00000291060, UBFD1, EARS2, RBBP6,
LINC02191, ENSG00000205534, ENSG00000279583, ALDOA, AC093512.1, SMG1P5, ZNF689, ENSG00000289491, PRR14, SRCAP-AS1, PHKG2, AC026471.1, AC092325.1, LOC100421259, PHKB, ITFG1, AC096996.3, SIAH1, AC044798.2, AC027348.1, NKD1, ENSG00000288801, ENSG00000287909, RPGRIP1L, IRX3,
AC106742.1, NUP93, CFAP69P1, PLLP, CIAPIN1, ENSG00000260828, KIFC3, MMP15, RNU6-1110P, AC009118.1, CNOT1, GOT2, CKLF, CKLF-CMTM1, GFOD2, CENPT, ENSG00000262962, PLA2G15, TMED6, ENSG00000259900, ST3GAL2, FCSK, ENSG00000221514, CHST4, DHODH,
PSMD7, MLKL, AC009054.1, LINC01227, ENSG00000197943, AC092142.2, FBXO31, KLHDC4, CDT1, DBNDD1, WDR81, MIR22HG, DPH1, SMG6, ASPA, P2RX1, ANKFY1, RNF167, SLC25A11, RABEP1, NLRP1, XAF1, SLC16A13, SAT2, AURKB,
CTC1, SLC25A35, LOC124903916, USP43, AC118755.2, GAS7, MAP2K4, COX10, COX10-DT, ENSG00000227790, ENSG00000290377, SNHG29, ENSG00000225442, MED9, MFAP4, PDLIM1P2, AC132825.3, WSB1, MIR4522, LINC03146, KSR1, LYRM9, ENSG00000266202, POLDIP2, VMA12,
ENSG00000258924, BLTP2, SUPT6H, SDF2, RPL23A, AC010761.5, NUFIP2, BLMH, CPD, CRLF3, ENSG00000265118, EVI2A, ENSG00000278977, ZNF207, MIR632, RFFL, ENSG00000267744, SLFN5, AC022706.1, SLFN11, AC243773.2, AC243571.2, DDX52, MRPL45, SNORA21B,
RDM1P5, ENSG00000278918, SMARCE1, KRT223P, ENSG00000264488, KRT10, KRT34, KRT15, KRT19, EIF1, ACLY, NKIRAS2, DNAJC7, ATP6V0A1, HSD17B1P1, RETREG3, BRCA1, NBR2, NBR1, HROB, TMUB2, AC091152.2, KIF18B, ENSG00000267334, MAPT,
GOSR2, ENSG00000261886, ENSG00000262633, CDC27, ENSG00000263293, KPNB1, MRPL10, NFE2L1-DT, LUC7L3, ANKFN1, RNU6-1158P, CUEDC1, MTMR4, ENSG00000289147, SMG8, TUBD1, SEPTIN7P12, PPM1D, ENSG00000289293, SMARCD2, ENSG00000265031, SMURF2, AC037487.2, RGS9, HELZ,
ENSG00000266473, ENSG00000279917, NOL11, RPL17P41, ENSG00000228639, AC011120.1, LINC00469, RPL38, ENSG00000270993, SNORD1C, SRSF2, AC021683.5, C1QTNF1-AS1, CCDC40, PDE6G, HGS, ARL16, AC132938.2, ROCK1P1, AP001178.1, ENSG00000266575, SMCHD1, ZBTB14, AP005202.1, AP005120.1,
AP005137.2, PSMG2, ENSG00000260302, SEH1L, HRH4, TAF4B, KCTD1, RN7SKP44, INO80C, ENSG00000267140, ENSG00000289891, MOCOS, COSMOC, AC055840.1, PIK3C3, AC021517.2, SIGLEC15, DYM-AS1, RPL17-C18orf32, MALT1, RNF152, AC027514.2, AC064801.1, RTTN, LOC105372180,
LINC01910, ZNF407-AS1, AC021506.1, RPL26P35, MBP, MED16, RNU6-9, ATP5F1D, REEP6, PCSK4, ENSG00000279452, YJU2, ENSG00000280247, SHD, MPND, CHAF1A, HSD11B1L, ENSG00000289543, MBD3L1, ZNF317, ZNF121, MIR4322, KRI1, ILF3, ILF3-DT,
TMED1, C19orf38, ENSG00000267082, RGL3, ELOF1, ZNF433, ZNF799, ENSG00000268744, AC018761.1, HOOK2, FARSA, DAND5, IER2, ASF1B, ADGRL1-AS1, ENSG00000290595, ENSG00000269243, CHERP, MED26, ENSG00000141979, CCDC194, B3GNT3, RAB3A, AC005759.1, GDF15,
ISYNA1, FKBP8, UBA52, CRTC1, LPAR2, ZNF93, ZNF714, ZNF708, ZNF100, ENSG00000268100, AC092279.1, LINC00662, ENSG00000283403, LOC100420587, LINC00906, UQCRFS1, UQCRFS1-DT, AC008798.2, ENSG00000280023, TBCB, POLR2I, ENSG00000279504, LINC00665, ZNF382, ZNF790,
ZNF345, ENSG00000291239, ZNF420, AC010632.1, ZNF585B, PSMD8, SARS2, FBXO27, SAMD4B, TIMM50, RAB4B, TMEM91, MEGF8, LIPE, ENSG00000236932, ZNF284, ZNF235, ZNF180, NECTIN2, TOMM40, ENSG00000267282, ERCC2, EML2, PRRG2, NOSIP,
BCL2L12, IRF3, ACP4, ENSG00000268957, ZNF175, LOC137778871, ZNF331, ENSG00000224579, AC010327.8, HSPBP1, ZNF628, ENSG00000269859, SBK2, ZNF8-ERVK3-1, ZNF8-DT, ZNF8, ZSCAN22, LOC105372480, LOC105373346, EIPR1, RPS7, LOC124907726, ENSG00000236172, ENSG00000290050, AC092617.1,
ENSG00000236008, PDIA6, GREB1, TRIB2, AC009486.2, DDX1, MYCNUT, GACAT3, RAD51AP2, MATN3, LAPTM4A, LDAH, RPS13P4, ATAD2B, CENPO, PTRHD1, ASXL2, KCNK3, SLC5A6, ATRAID, MPV17, FOSL2-AS1, ENSG00000227938, AC074011.1, SPAST,
MIR558, ENSG00000286415, HEATR5B, GPATCH11, ENSG00000290100, LINC02613, MAP4K3, MTA3, PREPL, CAMKMT, SRBD1, LINC01820, AC016722.1, AC073283.2, ACYP2, MTIF2, EFEMP1, AC010733.2, PUS10, PEX13, CCT4, OTX1, ENSG00000251775, PELI1, MIR4433B,
MIR4433A, RPL11P1, RAB1A, ENSG00000273763, SPRED2, LOC105369167, LINC01873, ENSG00000226819, LOC101927661, LINC01829, PNO1, ARHGAP25, RNU6-1216P, RNA5SP96, TIA1, DYSF, AC092653.1, DGUOK, AC073263.1, PCGF1, LINC01291, MRPL19, AC068616.1, ST6GALNAC2P1, KCMF1,
ENSG00000290085, AC062037.3, ST3GAL5, ENSG00000232504, CYTOR, ENSG00000284879, LINC01943, MIR4435-1, ZNF514, TMEM127, ANKRD39, AC079447.1, C2orf15, LIPT1, ENSG00000273155, RFX8, MAP4K4, IL1R2, ENSG00000231099, ENSG00000231747, ENSG00000234174, RNU6-744P, INSIG2, ERCC3, AC068282.1,
SFT2D3, UGGT1, ENSG00000289982, RPL19P4, AC093787.2, DARS1, DARS1-AS1, ARHGAP15, ZEB2, ENSG00000232606, TEX41, LINC01818, NMI, UPP2, ENSG00000226878, LINC01806, DPP4, ENSG00000230918, AC019197.1, GAD1, AC007405.2, TLK1, SLC25A12, CDCA7, AC010894.3,
MIR7704, ENSG00000237298, ZNF385B, AC068196.1, CERKL, AC009315.1, ENSG00000237877, MIR1245A, MIR1245B, SLC40A1, ENSG00000229023, DNAH7, ANKRD44, MOB4, MARS2, C2orf69, LOC101927687, CLK1, TMEM237, AC007279.2, CDK15, ICA1L, RAPH1, ICOS, INO80D,
ENSG00000223725, METTL21A, ENSG00000231017, LINC00607, MARCHF4, PNKD, PLCD4, RNF25, STK36, STK16, GLB1L, DNAJB2, AC019211.1, AP1S3, MRPL44, DOCK10, ENSG00000230621, RN7SKP283, ENSG00000235013, LINC00471, DIS3L2, ENSG00000251485, ENSG00000204121, RPL17P11, HDLBP,
ENSG00000232528, UBOX5, FASTKD5, ITPA, ENSG00000289494, LINC01433, ENSG00000233578, FERMT1, HAO1, SNAP25, ENSG00000289505, LOC128706665, MKKS, SLX4IP, ENSG00000230990, AIMP1P1, AL049794.2, ENSG00000236474, LINC01431, GZF1, APMAP, AL035661.2, MIR3193, TM9SF4, GGT7,
ACSS2, GDF5, MIR1289-1, NORAD, RAB5IF, NDRG3, SAMHD1, AL023803.3, MAFB, HNF4A, ADA, PABPC1L, SEMG1, ACOT8, ZSWIM3, ZNF335, TP53RK, ENSG00000271784, SLC2A10, RNU6-563P, AL035106.1, ZFAS1, SLC9A8, DPM1, MOCS3,
ZNF217, BCAS1, RTF2, ATP5F1E, ENSG00000289837, ANKRD30BP1, ENSG00000244676, ENSG00000271486, ATP5PF, LTN1, LINC00189, ENSG00000234107, SYNJ1, PAXBP1-AS1, PAXBP1, IFNAR1, ENSG00000289238, ENSG00000288711, ENSG00000234703, CLDN14, DYRK1A, BRWD1, ENSG00000255568, HMGN1, LINC01671
